Disease: blastomycosis
Species: Xenopus tropicalis
Database: Alliance of Genome Resources disease annotations
Description: A primary systemic mycosis that results in a systemic fungal infection, has material basis in Blastomyces dermatitidis, transmitted by airborne spores and has symptom skin lesions, has symptom lung lesions and has symptom pleural thickening.
Identifier: DOID:12663
Synonyms: blastomyces dermatitidis Infection; blastomycoses; blastomycotic infection; Chicago disease; Gilchrist's Disease; Gilchrist Disease
Parent terms: is a primary systemic mycosis; is a dermatomycosis; is a Fungal Lung Diseases
Evidence codes: IEA electronic annotation

Associated genes (1):
- gc (group-specific component (vitamin D binding protein)): implicated via orthology, IEA based on GC (Hsa)
